Organism: Mus musculus
Source: MSigDB 2026.2.Mm, Mammalian Phenotype Ontology

Members (672):
1500009L16Rik, 1700030K09Rik, 2210408I21Rik, 4930447C04Rik, A430005L14Rik, Abcb4, Abcc10, Abcd3, Acbd5, Ackr1, Acmsd, Acox1, Acp2, Acp5, Acsbg2, Acsl5, Actbl2, Adam32, Adarb2, Adgrd1, Adgrf5, Adipoq, Adnp2, Adpgk, Adprs,
Ager, Agl, Ahsg, Akap7, Aktip, Aldh2, Aldh3b1, Aldob, Alg13, Alkbh8, Alox5, Alpl, Amer1, Ank, Ankrd11, Anks1, Ano5, Anxa1, Anxa13, Ap1g2, Ap4e1, Aplp2, Apobec2, Apoe, Aptx,
Aqp1, Arhgap1, Arhgef4, Arid4b, Arl4d, Arrdc2, Arsb, Arsj, Arsk, Arv1, Arvcf, Ascl5, Aspa, Atf4, Atf7, Atp6v0a4, Atp6v0b, Atp8b1, AU040320, B3galt2, Babam2, Bach1, Bach2, Baz2b, Bbs5,
Bbx, Bcap29, Bcorl1, Bdkrb2, Bicral, Bmncr, Bmp3, Bmp5, Bmp7, Bola1, Brms1l, Brpf1, C2cd4c, C8a, Cacng3, Calca, Calcoco1, Calcr, Camk1d, Camk4, Camsap3, Caskin2, Casp3, Casr, Catsperz,
Cbr3, Cbr4, Ccdc154, Ccdc92, Ccn2, Ccr2, Cd14, Cd40, Cd40lg, Cd5l, Cd68, Cdc37l1, Cdo1, Cep135, Cep19, Cep89, Cers5, Ces5a, Cgrrf1, Chad, Chchd3, Chd2, Chsy1, Chsy3, Cisd2,
Clcf1, Clcn7, Cldn18, Clec11a, Clec2d, Clec3a, Clic5, Clpp, Clrn2, Clvs1, Cnep1r1, Cnmd, Cnnm2, Cnot3, Cnr1, Cog4, Col10a1, Col1a1, Col1a2, Col27a1, Col2a1, Cox7a2, Creb3l1, Crispld2, Csf1r,
Ctns, Ctsh, Ctsk, Cul7, Cxcl1, Cxxc5, Cyp17a1, Cyp19a1, Cyp27b1, Dapl1, Dcstamp, Ddhd1, Ddx10, Defb14, Degs1, Dennd5b, Dgki, Dguok, Dhx40, Diras2, Dkk2, Dlg3, Dll1, Dmd, Dmp1,
Dnase1l2, Dnase2b, Dnd1, Dnm3os, Dnmt3l, Dock2, Dop1b, Dpp8, Dppa1, Dscc1, Duox2, Duoxa2, Dus1l, Dyrk1b, Ebf2, Edem3, Eef1b2, Efemp1, Egr1, Eid2b, Eif4g1, Eif4g2, Elk4, Eml3, Enam,
Enpp1, Enpp4, Epg5, Ercc1, Ercc2, Erlin1, Esf1, Esr1, Esr2, Esrp1, Etnk1, Etv4, Etv6, Ewsr1, Eya3, F2r, Fahd2a, Fam120a, Fam20c, Fam210a, Fancl, Far1, Farsa, Fblim1, Fbn1,
Fbxo30, Fdxacb1, Fgf2, Fgf23, Fgfr3, Fgr, Fhl2, Firrm, Fkbp11, Flnb, Fmnl3, Fosb, Fosl2, Foxk2, Foxn1, Foxo3, Frmpd1, Frzb, Fshr, Fst, Fto, Fundc1, Fzd9, G2e3, Gabrb1,
Gabrg2, Galc, Galnt3, Gas7, Gda, Gdap2, Gdf5, Gh, Ghr, Ghrh, Ghrhr, Gja1, Glmn, Gm4922, Gna11, Gnas, Gnptab, Gnrh1, Gpr39, Gpr61, Gprc6a, Gpsm3, Grem2, Grm1, Gse1,
Gsg1l, Gstm6, Gsto2, Gulo, H1f5, Hat1, Hcst, Hdac6, Hdac8, Hectd3, Hells, Herc1, Hhatl, Hip1, Hkdc1, Hmmr, Hnf1a, Hook3, Hpcal4, Iapp, Ibsp, Id1, Idh2, Ids, Idua,
Ifnar1, Ifnb1, Igf2, Ighm, Ikzf5, Il11, Il20ra, Il2ra, Il6, Il6st, Impact, Inpp4b, Inpp5d, Ins2, Iqgap1, Iqsec3, Irf9, Irs1, Itch, Itgb2, Jade2, Jak1, Jdp2, Kash5, Kbtbd8,
Kcnc3, Kcne1, Kcnn1, Kctd1, Khdrbs1, Kiss1r, Kitl, Kl, Klf10, Klhl9, Kpna4, Krtap1-3, Krtap17-1, Kti12, Lamc2, Lancl3, Lbr, Lepr, Letmd1, Lgals3, Liat1, Lifr, Lin28a, Lipe, Lmna,
Lmod3, Lncpint, Lpar1, Lrig1, Lrp5, Lrp6, Lrrk1, Lrrn3, Lyn, Lyz3, Mast2, Mavs, Mc3r, Mccc2, Mcmbp, Mcph1, Mecom, Med10, Megf6, Mei1, Mettl6, Mfap2, Mgat2, Mgp, Miga2,
Minar2, Mir185, Mitd1, Mlec, Mllt6, Mmaa, Mmp14, Mmp2, Mogs, Mplkip, Mpzl3, Mrpl58, Mrps22, Msh5, Mstn, Msx2, Msx3, Mtmr6, Mturn, Mtx2, Muc6, Mybph, Myc, Myh1, Myo1c,
Myo1d, Myo6, Naa10, Nbea, Nbeal2, Nbr1, Ncald, Ncoa1, Ndrg1, Ndufa10, Nedd4, Negr1, Nell1, Nfx1, Nherf1, Nhlh2, Nlgn3, Nlrp3, Nos1, Nos2, Nos3, Notch2, Notch3, Notum, Nr1h4,
Nsun2, Nucb1, Orc1, Osbpl3, Ostf1, Ostm1, Otp, P3h1, Pappa, Park7, Parvb, Pax8, Pbx3, Pbx4, Pcnx2, Pebp1, Peds1, Pepd, Pex2, Pex3, Pfkfb3, Phex, Phldb1, Phospho1, Pi16,
Pink1, Pip4k2b, Pitpnc1, Pkd1, Pkd2l2, Pkp4, Plekha1, Plekhm1, Pls3, Pomk, Postn, Pou2af3, Ppard, Ppib, Ppp2r2a, Ppp4r1, Ppp4r3b, Prdm14, Prdm5, Prkab1, Prkar1a, Prlr, Prmt3, Prr16, Prss2,
Prss50, Prx, Psd3, Pstpip2, Ptchd1, Pth, Pthlh, Ptpn2, Ptpn6, Pttg1ip, Pxylp1, Pycr2, Pyy, Pzp, Qrfpr, Rab28, Rab33b, Rab3ip, Rabl2, Rabl6, Rassf2, Rbm22, Rbm45, Rbpj, Rbpms2,
Rep15, Rgn, Rgs10, Rhbdf1, Rimoc1, Rnf10, Rnf169, Rps6ka3, Rrbp1, Rsf1, Runx2, Runx3, Rwdd2a, Sapcd1, Satb2, Scube2, Scube3, Sdsl, Sec63, Secisbp2l, Selenow, Sema4f, Septin5, Serinc3, Setd1a,
Setd3, Sgsh, Sh3bp2, Sh3gl2, Sh3pxd2b, Siglec15, Sirt2, Sirt6, Slc10a7, Slc12a1, Slc20a2, Slc24a3, Slc25a39, Slc29a1, Slc30a5, Slc37a2, Slc38a10, Slc39a13, Slc39a14, Slc39a5, Slc3a1, Slc40a1, Slc47a2, Slc5a2, Slc5a5,
Slc9a4, Slurp1, Slx4, Smad3, Smn1, Smoc2, Smpd3, Sms, Smurf1, Snap29, Snap47, Snx10, Sost, Sostdc1, Sox21, Sparc, Spata22, Spidr, Spink14, Spns2, Spp1, Spry2, Sqstm1, Srpk3, Stag3,
Stard5, Stpg4, Strn4, Syce1, Syce2, Syn3, Tacr3, Tango2, Tardbp, Tars3, Tatdn3, Tbc1d16, Tbl1xr1, Tcf7, Tcf7l2, Tcirg1, Tenm4, Tex261, Tex38, Tgoln1, Thbs2, Thra, Thsd7b, Tial1, Timm50,
Tlr4, Tm4sf19, Tm4sf4, Tmeff1, Tmem163, Tmem178, Tmem42, Tmem64, Tmem72, Tmod2, Tmsb10, Tnf, Tnfaip1, Tnfrsf11a, Tnfrsf11b, Tnfrsf1a, Tnfsf11, Tnks, Tnrc6b, Tox, Traf6, Tram2, Trh, Trib1, Trip13,
Trp53, Trps1, Tshr, Ttc28, Ttc39c, Tut4, Twsg1, Txnip, Tyrobp, U2af2, U2surp, Ube2d3, Ube2j1, Ube2j2, Ube2q2l, Ube3c, Uchl1, Uhrf2, Umod, Uprt, Usp1, Usp51, Usp53, Vdr, Wdr4,
Wdr45, Wee2, Wnt10b, Wnt5b, Wwox, Xylb, Ydjc, Ythdc2, Zbtb40, Zbtb45, Zc3h12c, Zdhhc13, Zdhhc16, Zdhhc20, Zfp148, Zfp160, Zfp260, Zfp467, Zfp593, Zfp746, Zhx3, Zmpste24

Gene list: MP_ABNORMAL_BONE_MINERAL_DENSITY
anomaly in the quatitative measurment of mineral content of bone; BMD is used as an indicator of bone strength; bone mineral density is the ratio of bone mineral content to bone size
Exact source: MP:0010119
